Organism: Gallus gallus
Source: Gene Ontology annotations
Aspect: biological process
Evidence codes: IBA biological aspect of ancestor; IEA electronic annotation

Genes annotated directly (1):
- RGCC (regulator of cell cycle): involved in, IBA; IEA

Genes annotated directly: involved in, IEA (18):
- ADAM17 (ADAM metallopeptidase domain 17)
- ADAMTS1 (ADAM metallopeptidase with thrombospondin type 1 motif 1)
- ANKRD17 (ankyrin repeat domain 17)
- CENPJ (centromere protein J)
- CPSF3 (cleavage and polyadenylation specific factor 3)
- EIF4G1 (eukaryotic translation initiation factor 4 gamma 1)
- FGF10 (fibroblast growth factor 10)
- KMT2E (lysine methyltransferase 2E)
- LSM10 (LSM10, U7 small nuclear RNA associated)
- LSM11 (LSM11, U7 small nuclear RNA associated)
- PLCB1 (phospholipase C beta 1)
- RDX (radixin)
- RPTOR (regulatory associated protein of MTOR complex 1)
- RRM1 (ribonucleotide reductase catalytic subunit M1)
- RRM2 (ribonucleotide reductase regulatory subunit M2)
- SASS6 (SAS-6 centriolar assembly protein)
- STIL (SCL/TAL1 interrupting locus)
- STOX1 (storkhead box 1)

Genes annotated directly: involved in, IBA (4):
CCND1, CCND2, CCND3, CCNE1

Further genes annotated to more specific terms (1):
MTBP

GO term: positive regulation of G1/S transition of mitotic cell cycle
Any signaling pathway that increases or activates a cell cycle cyclin-dependent protein kinase to modulate the switch from G1 phase to S phase of the mitotic cell cycle.
Identifier: GO:1900087
Synonyms: up regulation of G1/S transition of mitotic cell cycle; up-regulation of G1/S transition of mitotic cell cycle; upregulation of G1/S transition of mitotic cell cycle
Parent terms: is a positive regulation of mitotic cell cycle phase transition; is a positive regulation of cell cycle G1/S phase transition; is a regulation of G1/S transition of mitotic cell cycle
Regulates: positively regulates G1/S transition of mitotic cell cycle
Child terms with annotated genes: traversing start control point of mitotic cell cycle (1)
